GALLAMINE TRIETHIODIDE
Homo sapiens, Harmonizome dataset DGIdb Drug Targets 2026

Link: https://dgidb.org/results?searchType=drug&searchTerms=GALLAMINE TRIETHIODIDE
Set type: drug
Association: protein-drug associations by data aggregation and curation
Measurement: association by data aggregation

Genes (11):
- CHRNA2 (cholinergic receptor nicotinic alpha 2 subunit)
- CHRNG (cholinergic receptor nicotinic gamma subunit)
- CHRND (cholinergic receptor nicotinic delta subunit)
- CHRNA1 (cholinergic receptor nicotinic alpha 1 subunit)
- CHRNE (cholinergic receptor nicotinic epsilon subunit)
- CHRNB1 (cholinergic receptor nicotinic beta 1 subunit)
- CHRM2 (cholinergic receptor muscarinic 2)
- MPHOSPH8 (M-phase phosphoprotein 8)
- KAT2A (lysine acetyltransferase 2A)
- KDM4A (lysine demethylase 4A)
- EHMT2 (euchromatic histone lysine methyltransferase 2)
